ADAP2 (Homo sapiens): relations recorded in curated interaction databases

ADAP2 interacts with APP (BioGRID) [PMID 21832049]; EEF1G (IntAct/BioGRID/HPRD) [PMID 16169070]; HMGCS1 (BioGRID) [PMID 19953087]; IKBKG (IntAct/BioGRID) [PMID 20098747]; KCTD10 (IntAct/BioGRID) [PMID 26186194, 28514442, 33961781]; MICA (IntAct/BioGRID) [PMID 26186194, 28514442, 33961781]; NCL (BioGRID) [PMID 18298663]; NEDD4L (BioGRID) [PMID 19953087]; PRKN (BioGRID) [PMID 35256949]; PRNP (IntAct/BioGRID) [PMID 18482256]; RANBP9 (BioGRID) [PMID 18298663]; SNCA (BioGRID) [PMID 18541383]; TRIM25 (BioGRID) [PMID 29117863]; TUBB (BioGRID) [PMID 23285209].